aplasia/hypoplasia of the proximal phalanx of the thumb
Homo sapiens, Harmonizome dataset HPO Gene-Disease Associations

This term applies if the proximal phalanx of the thumb is either small/hypoplastic or absent. In contrast to the proximal phalanges of the digits 2-5, the proximal phalanx of the thumb is embryologically equivalent to the middle phalanges of the other digits, whereas the first metacarpal is embryologically of phalangeal origin and as such equivalent to the proximal phalanges of the other digits. (Human Phenotype Ontology, HP_0009629)

Link: http://compbio.charite.de/hpoweb/showterm?id=HP:0009629
Set type: phenotype
Association: gene-phenotype associations by mapping disease genes to disease phenotypes
Measurement: association by data aggregation

Genes (4):
FGF10, FGFR2, FGFR3, IHH
